Organism: Homo sapiens
Source: miEAA, GO Annotations indirect mature

microRNAs (158):
hsa-let-7c-5p, hsa-miR-103b, hsa-miR-106b-5p, hsa-miR-1202, hsa-miR-1229-3p, hsa-miR-1238-3p, hsa-miR-124-3p, hsa-miR-1250-3p, hsa-miR-1273h-3p, hsa-miR-1305, hsa-miR-134-5p, hsa-miR-150-5p, hsa-miR-153-5p, hsa-miR-154-3p, hsa-miR-15a-5p, hsa-miR-15b-5p, hsa-miR-16-5p, hsa-miR-17-5p, hsa-miR-190a-3p, hsa-miR-192-5p, hsa-miR-195-5p, hsa-miR-19a-3p, hsa-miR-200a-5p, hsa-miR-200b-5p, hsa-miR-204-5p,
hsa-miR-20a-5p, hsa-miR-20b-5p, hsa-miR-211-5p, hsa-miR-2114-5p, hsa-miR-2116-3p, hsa-miR-214-3p, hsa-miR-219a-1-3p, hsa-miR-23b-3p, hsa-miR-25-3p, hsa-miR-26b-5p, hsa-miR-302b-5p, hsa-miR-302d-5p, hsa-miR-3118, hsa-miR-3121-3p, hsa-miR-3124-3p, hsa-miR-3126-5p, hsa-miR-3127-3p, hsa-miR-3155a, hsa-miR-3155b, hsa-miR-3162-3p, hsa-miR-3164, hsa-miR-3183, hsa-miR-3194-5p, hsa-miR-32-5p, hsa-miR-329-3p,
hsa-miR-335-5p, hsa-miR-3616-3p, hsa-miR-3617-5p, hsa-miR-3619-5p, hsa-miR-362-3p, hsa-miR-363-3p, hsa-miR-3658, hsa-miR-3659, hsa-miR-367-3p, hsa-miR-3678-3p, hsa-miR-369-3p, hsa-miR-374a-5p, hsa-miR-374b-5p, hsa-miR-376a-3p, hsa-miR-376b-3p, hsa-miR-377-3p, hsa-miR-382-5p, hsa-miR-3909, hsa-miR-3918, hsa-miR-3972, hsa-miR-410-3p, hsa-miR-424-5p, hsa-miR-4279, hsa-miR-4287, hsa-miR-4436b-3p,
hsa-miR-4438, hsa-miR-4501, hsa-miR-4524a-5p, hsa-miR-4524b-5p, hsa-miR-4530, hsa-miR-4632-5p, hsa-miR-4639-3p, hsa-miR-4656, hsa-miR-4685-3p, hsa-miR-4691-5p, hsa-miR-4712-3p, hsa-miR-4713-5p, hsa-miR-4719, hsa-miR-4722-3p, hsa-miR-4723-3p, hsa-miR-484, hsa-miR-487a-3p, hsa-miR-497-5p, hsa-miR-5011-5p, hsa-miR-503-5p, hsa-miR-511-5p, hsa-miR-5195-5p, hsa-miR-519d-3p, hsa-miR-520h, hsa-miR-532-3p,
hsa-miR-545-3p, hsa-miR-548ag, hsa-miR-548ai, hsa-miR-548at-5p, hsa-miR-548ba, hsa-miR-5586-3p, hsa-miR-561-3p, hsa-miR-5692b, hsa-miR-5692c, hsa-miR-570-5p, hsa-miR-571, hsa-miR-603, hsa-miR-6132, hsa-miR-641, hsa-miR-646, hsa-miR-6510-5p, hsa-miR-654-3p, hsa-miR-664a-3p, hsa-miR-670-3p, hsa-miR-6727-3p, hsa-miR-6735-5p, hsa-miR-6749-3p, hsa-miR-6752-3p, hsa-miR-6755-3p, hsa-miR-6756-3p,
hsa-miR-6758-3p, hsa-miR-6769b-3p, hsa-miR-6777-3p, hsa-miR-6780a-3p, hsa-miR-6792-3p, hsa-miR-6806-5p, hsa-miR-6814-5p, hsa-miR-6820-3p, hsa-miR-6830-3p, hsa-miR-6832-3p, hsa-miR-6836-5p, hsa-miR-6838-5p, hsa-miR-6845-3p, hsa-miR-6852-3p, hsa-miR-6873-5p, hsa-miR-6875-5p, hsa-miR-6879-5p, hsa-miR-6881-3p, hsa-miR-7-5p, hsa-miR-7110-3p, hsa-miR-7111-3p, hsa-miR-7160-3p, hsa-miR-7161-3p, hsa-miR-760, hsa-miR-761,
hsa-miR-7843-5p, hsa-miR-7856-5p, hsa-miR-8066, hsa-miR-8485, hsa-miR-92a-3p, hsa-miR-92b-3p, hsa-miR-93-5p, hsa-miR-99a-5p

microRNA set: negative regulation of SMAD protein complex assembly (GO:0010991)
